Curated Gene Ontology annotations of one organism
Evidence codes: EXP inferred from experiment; IDA direct assay; ISS sequence or structural similarity

host cell cytoplasm (cellular component, GO:0030430)
- PHIKZ054 (Chimallin): located in, EXP PMID:28813669
- PHIKZ039 (Phage tubulin-like protein): located in, ISS

virus tail, baseplate (cellular component, GO:0098025)
- Q8SD31 (Virion structural protein): part of, IDA PMID:23031178

GTPase activity (molecular function, GO:0003924)
- PHIKZ039: enables, ISS

lytic exotransglycosylase activity (molecular function, GO:0140100)
- PHIKZ144 (Endolysin gp144): enables, EXP PMID:28461978; enables, EXP PMID:17233731

peptidoglycan lytic transglycosylase activity (molecular function, GO:0008933)
- PHIKZ144: enables, IDA PMID:17233731

symbiont entry into host (biological process, GO:0044409)
- Q8SCY1 (Peptidoglycan hydrolase gp181): involved in, IDA PMID:18671939

viral protein processing (biological process, GO:0019082)
- Q8SCY7 (Capsid maturation protease): involved in, IDA PMID:22429790

viral release from host cell by cytolysis (biological process, GO:0044659)
- PHIKZ144: involved in, IDA PMID:17233731

Organism: Pseudomonas phage phiKZ
